# 3-chloroallyl aldehyde dehydrogenase activity

Organism: Bos taurus
Source: Gene Ontology annotations
Aspect: molecular function
Evidence codes: IBA biological aspect of ancestor; IEA electronic annotation

Catalysis of the reaction: 3-chloroallyl aldehyde + H2O = 2 H+ + 2 e- + 3-chloroacrylic acid.

Genes annotated directly (2):
- ALDH1A2 (aldehyde dehydrogenase 1 family member A2): enables, IEA
- ALDH3A1 (aldehyde dehydrogenase 3 family member A1): enables, IBA

Identifier: GO:0004028
Parent terms: is a oxidoreductase activity, acting on the aldehyde or oxo group of donors, NAD or NADP as acceptor
